# protein methylation (GO:0006479)

Organism: Rattus norvegicus
Source: miEAA, GO Annotations indirect mature

microRNAs (1):
- rno-miR-18a-5p
